Organism: Homo sapiens
Source: Harmonizome dataset DGIdb Drug Targets 2026
Set type: drug
Association: protein-drug associations by data aggregation and curation
Measurement: association by data aggregation

Genes (15):
- CRH (corticotropin releasing hormone)
- GRP (gastrin releasing peptide)
- ADCYAP1R1 (ADCYAP receptor type I)
- NTF3 (neurotrophin 3)
- ANPEP (alanyl aminopeptidase, membrane)
- COMT (catechol-O-methyltransferase)
- OPRM1 (opioid receptor mu 1)
- UGT2B7 (UDP glucuronosyltransferase family 2 member B7)
- OPRD1 (opioid receptor delta 1)
- RARA (retinoic acid receptor alpha)
- OPRK1 (opioid receptor kappa 1)
- OPN4 (opsin 4)
- PRL (prolactin)
- BDNF (brain derived neurotrophic factor)
- EHMT2 (euchromatic histone lysine methyltransferase 2)

Gene set: NALOXONE HYDROCHLORIDE
Link: https://dgidb.org/results?searchType=drug&searchTerms=NALOXONE HYDROCHLORIDE
